negative regulation of gene expression (GO:0010629)
Drosophila melanogaster, FlyEnrichr library GO Biological Process GeneRIF

Set type: genes linked to the term through PubMed papers that mention both

Genes (13):
- AGO1 (Argonaute-1)
- chinmo (Chronologically inappropriate morphogenesis)
- Clamp (Chromatin-linked adaptor for MSL proteins)
- CrebA (Cyclic-AMP response element binding protein A)
- dpp (decapentaplegic)
- Dro (Drosocin)
- EcR (Ecdysone receptor)
- eve (even skipped)
- Fbxl4 (F box and leucine-rich-repeat gene 4)
- Fur1 (Furin 1)
- larp (La related protein)
- up (upheld)
- wg (wingless)
